# Hydroxyprolinuria

Organism: Homo sapiens
Source: DisGeNET, all sources
Class: Finding

Score 0.1 to 0.3 (8):
TNFRSF11B, PLOD2, PRODH, ALDH4A1, TNFRSF11A, SLC6A20, SLC36A2, SLC6A19

UMLS: C0948585
